Gene list: GOCC_DRM_COMPLEX
Species: Homo sapiens
Database: MSigDB 2026.2.Hs, GO cellular component
Description: DRM complex
Exact source: GO:0070176

Members (11):
- LIN37 (lin-37 DREAM MuvB core complex component)
- RBL2 (RB transcriptional corepressor like 2)
- E2F5 (E2F transcription factor 5)
- LIN54 (lin-54 DREAM MuvB core complex component)
- RBL1 (RB transcriptional corepressor like 1)
- TFDP1 (transcription factor Dp-1)
- RBBP4 (RB binding protein 4, chromatin remodeling factor)
- E2F4 (E2F transcription factor 4)
- TFDP2 (transcription factor Dp-2)
- LIN52 (lin-52 DREAM MuvB core complex component)
- LIN9 (lin-9 DREAM MuvB core complex component)
